Organism: Homo sapiens
Source: DGIdb

Targets (16):
- TUBA1C (tubulin alpha 1c): inhibitor; ChEMBL
- TUBB4A (tubulin beta 4A class IVa): inhibitor; ChEMBL
- TUBB1 (tubulin beta 1 class VI): inhibitor; ChEMBL
- TUBA3E (tubulin alpha 3e): inhibitor; ChEMBL
- TUBB3 (tubulin beta 3 class III): inhibitor; ChEMBL
- TUBB2A (tubulin beta 2A class IIa): inhibitor; ChEMBL
- TUBB (tubulin beta class I): inhibitor; ChEMBL
- TUBB8 (tubulin beta 8 class VIII): inhibitor; ChEMBL
- TUBA1A (tubulin alpha 1a): inhibitor; ChEMBL
- TUBA1B (tubulin alpha 1b): inhibitor; ChEMBL
- TUBB2B (tubulin beta 2B class IIb): inhibitor; ChEMBL
- FGFR2 (fibroblast growth factor receptor 2): binder; ChEMBL, JAX-CKB
- TUBA3C (tubulin alpha 3c): inhibitor; ChEMBL
- TUBB6 (tubulin beta 6 class V): inhibitor; ChEMBL
- TUBA4A (tubulin alpha 4a): inhibitor; ChEMBL
- TUBB4B (tubulin beta 4B class IVb): inhibitor; ChEMBL

Compound: APRUTUMAB IXADOTIN
